Organism: Homo sapiens
Source: miEAA, miRPathDB GO Biological process mature

microRNAs (26):
hsa-miR-1-3p, hsa-miR-1-5p, hsa-miR-101-3p, hsa-miR-125b-5p, hsa-miR-126-3p, hsa-miR-130a-3p, hsa-miR-133a-3p, hsa-miR-133b, hsa-miR-138-5p, hsa-miR-145-5p, hsa-miR-146a-5p, hsa-miR-152-3p, hsa-miR-155-5p, hsa-miR-18a-5p, hsa-miR-200a-3p, hsa-miR-212-3p, hsa-miR-27a-3p, hsa-miR-29a-3p, hsa-miR-34a-5p, hsa-miR-34c-5p, hsa-miR-369-5p, hsa-miR-5008-5p, hsa-miR-574-3p, hsa-miR-582-5p, hsa-miR-663a,
hsa-miR-95-3p

microRNA set: animal organ regeneration
